Relations of Homo sapiens RGS16 in MSigDB transcription factor motif sets, through Pathway Commons

RGS16 has its expression controlled by HIF1A; SP1.